Organism: Rattus norvegicus
Source: Alliance of Genome Resources disease annotations
Evidence codes: IEA electronic annotation

Associated genes (1):
- Adm (adrenomedullin): marker via orthology, IEA based on ADM (Hsa)

Further genes annotated to more specific terms (3):
Nherf1, Prkg2, Slc9a3

Disease: malignant hypertension
A hypertension that is characterized by rapid onset of extremely high blood pressure.
Identifier: DOID:10824
Parent terms: is a hypertension
Child terms with annotated genes: malignant hypertensive renal disease (3); malignant secondary hypertension (3)
